Organism: Homo sapiens
Source: ChEA3, ARCHS4 co-expression library
Content: the 300 genes whose expression follows the factor's most closely across public RNA-seq samples

Co-expressed genes (300):
ELOCP20, MTCO1P52, TRAJ53, ZNF850, ZNF713, CA5A, FAM221A, ZBTB8B, ZNF793, HCAR1, MINK1, TCF23, TSLIG3C, NUCB1, MPV17L, ZNF556, ISY1-RAB43, ZNF891, GEMIN6, ATXN7L3, NPFFR1, GLB1L3, ZNF814, ZBTB8A, APH1A,
PLEKHM2, AP4S1, RAB5C, PRKACA, ZNF320, P2RX5-TAX1BP3, GRINA, ZNF674, HYPK, CHMP4B, BCAS4, LAMP1, SDF4, SZRD1, NFE2L1, KIR3DX1, TRIM73, OR7D2, TLN1, MORN3, GNB2, ZNF774, GNB1, RAD51C, TLCD2,
RNFT2, IZUMO2, SCLY, LYRM4, PKD1L2, ZBTB3, LRRC57, SKA1, BAG6, TFE3, OLA1P3, PAAF1, ZNF665, ZNF431, GNAI2, FBRS, NANOG, SLC35E3, GTF2IP7, ZNF383, TMEM192, TMEM105, ZNF716, GANAB, CTDNEP1,
RAB35, EHBP1L1, FAM168B, MGAT4B, TMEM266, ZNF969P, LASP1, MOGS, ACOT11, XPNPEP3, CCDC122, GTF2IRD2, CIC, DNAJC5, KIF6, SH3BP5L, ARF3, TRIM59, ZNF8, PBX2, UPF1, ACBD7, PCBD2, TMEM259, FAM227A,
SIRPA, DAND5, MTFMT, NUGGC, PPP6R1, ZNF90, ZNF829, TERB1, NMNAT1, CABP4, PNPLA6, TAOK2, PPP1R9B, SH2D3A, PSPN, STPG1, CATSPERG, RPAIN, ZNF506, MRPS17, ARHGEF11, MPLKIP, TMEM68, INPPL1, SFXN2,
HINFP, CAPNS1, ZNF587, ZNF554, STMND1, TRAJ24, RAPGEF1, CCDC150, PCDHB1, UQCRHL, ZNF562, NPM1P26, USHBP1, ZNF785, ARAP1, OGFR, PRKCSH, ATP1A4, ZNF273, MTO1, WTIP, ZNF382, MCF2L2, RAB1B, ADGRD2,
PDZD7, RILPL1, WDR1, PTGR2, MRPL42, MYH9, WDTC1, FAAP24, MRPS17P1, U2AF2, SEC61A1, PSMG4, ZBTB7B, SBF1, C5AR2, RBM22P2, SNRPA1, LHFPL5, METTL2B, ELF4, GRK2, P4HB, KCTD19, ARHGEF2, MFN2,
WDR73, ZNF557, CNKSR3, KLF13, PCDHGA8, PRRC2A, RPS6KA5, FLII, F2RL3, PLXNB2, PICALM, SLC25A16, ZNF70, RDH13, LINC02210, AKT1, SPRYD4, TRIM72, CSNK1G2, TFAP4, DHODH, CFAP92, DMC1, IFT22, DNAJB2,
LCTL, PPP3R1, CYP27C1, LRRD1, ACTR2, CHPF2, LRRC36, QTRT2, KDM5C, RXRA, GSTT4, FAM120A, MOGAT3, CMC2, ANXA6, LRP10, PSAP, MAP7D1, MSN, NELFB, PRPF19, FER1L5, RHBG, PDE4C, INO80C,
TBC1D9B, ZNF626, FOXL2NB, PDCD6IPP2, GABPB2, IGF2R, SBNO2, FURIN, CENPB, DRC8, RAD51D, SLC14A2, SPATA6L, STK40, MYO9B, GJC1, TIMP2, MTPN, PCDHA4, TLE5, POLR1G, TMEM212, SPIRE2, PPP1R12C, PCDHB13,
ZYX, AGO3, SPC24, ZNF865, CNR2, HYKK, AFG2A, OPA3, PGBD4, ZNF766, ZFP42, ATP1A1, CLCN7, OPRD1, PACSIN2, POLR2J3, MTND4P30, ADAMTSL3, MAPKAPK2, TSLIG1, GTF2H2, GRN, PLEKHD1, KNOP1, SEPTIN9,
NSRP1, ZNF500, MSH5, EXOSC6, NCK1, SREBF2, INTU, ZYG11A, ZBTB25, TGOLN2, PPP5D1P, POLN, ZNF726, KLF16, TYW5, CDC42BPB, SKI, CATIP, PTGES3L, CLPTM1, ARHGDIA, FUT1, DFFA, TMEM213, DLEU1

Transcription factor: ZNF544 (zinc finger protein 544)
